Organism: Homo sapiens
Source: HGNC gene groups

Members (17):
HSPA12A, HSPA12B, HSPA13, HSPA14, HSPA1A, HSPA1B, HSPA1L, HSPA2, HSPA4, HSPA4L, HSPA5, HSPA6, HSPA7, HSPA8, HSPA9, HSPH1, HYOU1

Gene group: Heat shock 70kDa proteins (HSPA)
The 70 kilodalton heat shock proteins ( Hsp70 s) are a family of conserved ubiquitously expressed heat shock proteins. Proteins with similar structure exist in virtually all living organisms. The Hsp70s are an important part of the cell's machinery for protein folding, and help to protect cells from stress.
Identifier: HGNC group 583
Parent terms: subgroup of Heat shock proteins
